# cellular response to zinc ion

Organism: Bos taurus
Source: Gene Ontology annotations
Aspect: biological process
Evidence codes: IBA biological aspect of ancestor; IEA electronic annotation; ISS sequence or structural similarity

Any process that results in a change in state or activity of a cell (in terms of movement, secretion, enzyme production, gene expression, etc.) as a result of a zinc ion stimulus.

Genes annotated directly (6):
- HVCN1 (hydrogen voltage gated channel 1): involved in, IEA
- LOC613358 (metallothionein 1E): involved in, IBA
- MT3 (metallothionein 3): involved in, IBA
- P2RX4 (purinergic receptor P2X 4): involved in, ISS
- LOC101907769 (metallothionein-1A-like): involved in, IBA
- GLRA1 (glycine receptor alpha 1): involved in, ISS; IEA

Genes annotated directly: involved in, ISS; IBA (5):
MTNR1A, P55943, MT2A, P55942, MT1A

Identifier: GO:0071294
Synonyms: cellular response to zinc
Parent terms: is a response to zinc ion; is a cellular response to metal ion
